Organism: Drosophila melanogaster
Source: FlyEnrichr library GO Biological Process GeneRIF Predicted zscore
Set type: genes predicted for the term from their co-expression with genes already linked to it

Genes (10):
- Ada3 (transcriptional Adaptor 3)
- Brf (Brf RNA polymerase III subunit)
- Ced-12 (Ced-12)
- cos (costa)
- fu (fused)
- Git (G protein-coupled receptor kinase interacting ArfGAP)
- HDAC3 (Histone deacetylase 3)
- pins (partner of inscuteable)
- Septin2 (Septin 2)
- thoc5 (thoc5)

Set: regulation of phagocytosis (GO:0050764)
